Set: Schizophrenia
Species: Homo sapiens
Database: Enrichr library Enrichr Users Contributed Lists 2020
Set type: gene lists contributed by users
Resource: https://maayanlab.cloud/Enrichr

Genes (39):
- ADGRF2P (adhesion G protein-coupled receptor F2, pseudogene)
- APH1A (aph-1A gamma-secretase subunit)
- F2 (coagulation factor II, thrombin)
- SLCO4C1 (solute carrier organic anion transporter family member 4C1)
- ADAMTSL3 (ADAMTS like 3)
- AGAP2 (ArfGAP with GTPase domain, ankyrin repeat and PH domain 2)
- ELOVL7 (ELOVL fatty acid elongase 7)
- CAMK1G (calcium/calmodulin dependent protein kinase IG)
- SLC35F2 (solute carrier family 35 member F2)
- APOBEC3D (apolipoprotein B mRNA editing enzyme catalytic subunit 3D)
- SOX2 (SRY-box transcription factor 2)
- SH3PXD2A (SH3 and PX domains 2A)
- RFTN2 (raftlin family member 2)
- PRICKLE2 (prickle planar cell polarity protein 2)
- IL20RB (interleukin 20 receptor subunit beta)
- FOXF2 (forkhead box F2)
- APOBEC3G (apolipoprotein B mRNA editing enzyme catalytic subunit 3G)
- SCARA5 (scavenger receptor class A member 5)
- APOBEC3H (apolipoprotein B mRNA editing enzyme catalytic subunit 3H)
- CACNA1C (calcium voltage-gated channel subunit alpha1 C)
- POU5F1 (POU class 5 homeobox 1)
- IP6K3 (inositol hexakisphosphate kinase 3)
- HYI (hydroxypyruvate isomerase (putative))
- CADPS (calcium dependent secretion activator)
- PAK6 (p21 (RAC1) activated kinase 6)
- PRRT2 (proline rich transmembrane protein 2)
- CHST8 (carbohydrate sulfotransferase 8)
- SHMT1 (serine hydroxymethyltransferase 1)
- CKB (creatine kinase B)
- PTN (pleiotrophin)
- BUB1B-PAK6 (BUB1B-PAK6 readthrough)
- POU5F1B (POU class 5 homeobox 1B)
- APOBEC3B (apolipoprotein B mRNA editing enzyme catalytic subunit 3B)
- CALHM2 (calcium homeostasis modulator family member 2)
- ASPG (asparaginase)
- CHRNA5 (cholinergic receptor nicotinic alpha 5 subunit)
- APOBEC3F (apolipoprotein B mRNA editing enzyme catalytic subunit 3F)
- PKNOX2 (PBX/knotted 1 homeobox 2)
- LRP4 (LDL receptor related protein 4)
